HEATR5A (Homo sapiens): relations recorded in curated interaction databases

HEATR5A interacts with AURKB (BioGRID) [PMID 31586073]; CFTR (IntAct) [PMID 35156780]; CIT (BioGRID) [PMID 31586073]; CSDE1 (IntAct/BioGRID) [PMID 26496610]; DLL1 (BioGRID) [PMID 33961781]; GJA1 (BioGRID) [PMID 34079125]; GPR17 (BioGRID) [PMID 33961781]; GTF2H3 (BioGRID) [PMID 22939629]; KIF6 (IntAct/BioGRID) [PMID 26186194, 28514442, 33961781]; NTAQ1 (IntAct/BioGRID) [PMID 32296183]; NUP62 (BioGRID) [PMID 22939629]; PLEKHA4 (BioGRID) [PMID 31091453]; PPIA (BioGRID) [PMID 26344197]; PPM1B (IntAct/BioGRID) [PMID 28514442, 33961781]; RAB11A (BioGRID) [PMID 34079125]; RHOF (BioGRID) [PMID 31871319]; SCOC (IntAct/BioGRID) [PMID 28514442, 33961781]; SNX27 (BioGRID) [PMID 34315543]; STX6 (BioGRID) [PMID 34079125]; TRIM67 (BioGRID) [PMID 36215168]; TTI1 (BioGRID) [PMID 33961781]; USP48 (BioGRID) [PMID 36607699]; VIRMA (BioGRID) [PMID 29507755]; ZRANB1 (BioGRID) [PMID 35944360].